Set: PMC3552779 F1
Species: Homo sapiens
Database: Enrichr library PFOCR Pathways 2023
Study: PMC3552779
Set type: genes read from a pathway figure of a published paper
Resource: https://pfocr.wikipathways.org/

Genes (12):
F2, HK2, GPI, PGK1, LDHA, PFKM, GAPDH-PS15, PIGQ, PHGDH, GAPDH, ENO1, ENO1B
